Organism: Rattus norvegicus
Source: Gene Ontology annotations
Aspect: biological process
Evidence codes: IEA electronic annotation; ISO sequence orthology; ISS sequence or structural similarity

Genes annotated directly (2):
- Inhbb (inhibin subunit beta B): involved in, ISS; IEA; ISO
- Mir199a2 (microRNA 199a-2): involved in, ISO

GO term: negative regulation of hepatocyte growth factor production
Any process that stops, prevents, or reduces the frequency, rate, or extent of hepatocyte growth factor production.
Identifier: GO:0032686
Synonyms: down regulation of hepatocyte growth factor production; down-regulation of hepatocyte growth factor production; downregulation of hepatocyte growth factor production; negative regulation of HGF production; negative regulation of scatter factor production
Parent terms: is a negative regulation of cytokine production; is a regulation of hepatocyte growth factor production; is a negative regulation of protein metabolic process
Regulates: negatively regulates hepatocyte growth factor production
